microRNA set: GO0019953 sexual reproduction
Species: Mus musculus
Database: miEAA, miRWalk GO mature

microRNAs (7):
mmu-miR-17-5p mmu-miR-122-5p mmu-miR-106a-5p mmu-miR-93-5p mmu-miR-20a-5p mmu-miR-106b-5p mmu-let-7b-5p
